Set: Abnormal Brainstem Morphology MP:0005277
Species: Mus musculus
Database: Enrichr library MGI Mammalian Phenotype Level 4 2024
Set type: genes associated with a phenotype
Resource: http://www.informatics.jax.org/

Genes (35):
Cln3 Hydin Grin1 Casp3 Man2b1 Dst Pikfyve Rhot1 Arhgef2 Hsd11b1 Sod2 Usp14 Asic3 Xrcc6 Pitpna Glb1 Ppargc1a Igf1r Aspa Scn2a Hoxb2 Ids Pla2g6 Asic2 Fkrp
Lig4 Eif4h Mafb Cacna1a Atp1b2 Svbp Slc17a5 Kif1b Clcn2 Psap
